GO term: negative regulation of miRNA processing
Species: Rattus norvegicus
Database: Gene Ontology annotations
Description: Any process that stops, prevents or reduces the frequency, rate or extent of microRNA processing.
Identifier: GO:1903799
Synonyms: down regulation of gene silencing by miRNA, production of miRNAs; down regulation of microRNA-mediated gene silencing, production of microRNAs; down regulation of miRNA processing; down regulation of miRNA-mediated gene silencing, production of miRNAs; down regulation of production of microRNAs involved in gene silencing by microRNA; down regulation of production of miRNAs involved in gene silencing by miRNA
Parent terms: is a negative regulation of gene expression; is a negative regulation of miRNA-mediated gene silencing; is a regulation of miRNA processing
Regulates: negatively regulates miRNA processing
Child terms with annotated genes: negative regulation of pre-miRNA processing (3); negative regulation of primary miRNA processing (4)
Aspect: biological process
Evidence codes: IEA electronic annotation; IMP mutant phenotype; ISO sequence orthology

Genes annotated directly (5):
- Zmpste24 (zinc metallopeptidase STE24): acts upstream of or within, ISO
- Mir361 (microRNA 361): acts upstream of or within, ISO
- Tp53 (tumor protein p53): acts upstream of or within, ISO
- Zc3h10 (zinc finger CCCH type containing 10): involved in, IEA; ISO
- Hnf1a (HNF1 homeobox A): involved in, IMP PMID:23674172

Further genes annotated to more specific terms (6):
Stat3, Mecp2, Bcdin3d, Il6, Lin28a, Lin28b
